GO term: glucose 1-phosphate metabolic process
Species: Rattus norvegicus
Database: Gene Ontology annotations
Description: The chemical reactions and pathways involving glucose 1-phosphate, a monophosphorylated derivative of glucose with the phosphate group attached to C-1.
Identifier: GO:0019255
Synonyms: glucose 1-phosphate metabolism
Parent terms: is a organophosphate metabolic process; is a carbohydrate derivative metabolic process
Aspect: biological process
Evidence codes: IDA direct assay

Genes annotated directly (1):
- Ugp2 (UDP-glucose pyrophosphorylase 2): involved in, IDA PMID:4374936; IDA PMID:6331395
